hypotropia
Homo sapiens, Rat Genome Database disease ontology annotations

Identifier: DOID:9841
Parent terms: is a strabismus
Evidence codes: IAGP association of genotype and phenotype

Genes annotated directly (2):
- SGSH (N-sulfoglucosamine sulfohydrolase): IAGP from ClinVar PMID:25741868
- KANSL1 (KAT8 regulatory NSL complex subunit 1): IAGP from ClinVar PMID:25741868
